NEUROD6 (neuronal differentiation 6)
Homo sapiens, ChEA3 tissue library, adipose

Content: genes co-expressed with the factor in samples of this tissue

Co-expressed genes (300):
RP11-294C11.3, RP11-226P1.1, OR51D1, RP11-583F24.5, OR4K5, RP11-983C2.1, H2AC3P, KRTAP3-4P, OR4A6P, VN1R68P, OR4D11, REXO1L3P, RP11-125O5.2, OR1E3, RP11-113D6.3, KRTAP9-7, OSBPL9P1, RPS26P30, IGHV3-30-2, RP11-560A7.1, FAM231C, OR51G2, OR6C5P, KRTAP13-5P, AC018880.1,
ART2BP, RP11-164A6.1, RP11-135M8__A.1, OR4K16P, ELL2P4, CTD-2132H18.5, RP5-884C9.3, SYF2P1, MRPS18BP2, RP11-378I6.3, UBTFL10, UGT2B27P, LIN28AP2, OR4C15, OR10H4, RP11-204E4.4, OR10G1P, CTD-2014N11.3, KRTAP13-3, RP11-19P22.6, AGGF1P7, OR8H3, RP11-1072N2.4, OR4P1P, RP3-388N15.2,
RP11-529A4.16, OR10K2, OR9G4, SNRPGP16, RP11-344N17.6, RP13-278H16.2, OR7E18P, RP11-228O6.2, RP11-358N4.5, AC096649.1, BRD7P6, RP1-139G21.4, MTND6P20, CTB-47B8.4, DEFB126, RP11-529A4.9, RP11-170L3.6, RP11-111A24.2, CTD-3051L14.14, KRTAP20-1, LL22NC03-123E1.5, JKAMPP1, AC010141.4, RP11-12D5.2, MTND3P8,
FAM231A, RPSAP35, IFNA7, ECM1P1, AC092601.1, IGHV3OR16-10, OR4G2P, DKKL1P1, RP11-629O19.1, OR4A18P, TSPY10, RP1-154J13.3, RP11-388E23.4, OR2T12, LGALS13, GS1-542M4.3, RP11-101E5.2, KRTAP12-3, RP11-775A1.2, BCRP7, RP11-390F10.3, OR5A2, OR5AL1, AC010153.3, KRTAP12-2,
CDY22P, OR10G6, OR52Z1, OR4K2, SLC20A1P3, OR8U8, MBD3L5, RP5-891H21.1, LGALS16, RP5-837O21.2, OR4C5, SLC2AXP1, BNIP3P2, CST13P, RPL30P6, HNRNPRP2, OR4A9P, APOOP3, TCP11X3P, OR4F4, OR52J2P, GFRA4, OR8J3, PHB1P17, IGKV3OR22-2,
DEFB4B, MRGPRX1, RP3-389A20.2, KRT18P46, RP1-57E3.1, MTCO1P43, OR10T2, ANKRD26P2, OR5P2, GU182353.1, OR7E93P, PHB1P14, AC135999.2, OR6C74, RP11-72M10.5, OR4C46, IGKV2-10, RP11-699A7.1, RP11-74D3.2, RPF2P2, CBX3P6, DEFB129, DEFB108D, RAC1P7, MTND1P33,
RP11-747I9.1, OR4C10P, CTC-499B15.1, NATP, RP11-315O8.1, FSHB, NDUFA5P12, AK4P5, RP11-108M12.2, OR7G3, MARK2P10, IL17A, RFESDP1, AP000889.2, ATP6V1G1P3, SUCLA2P2, GS1-466O4.5, MTHFD2P2, OR4K13, RP11-702L6.1, TMEM225, HMGB3P19, AF003529.2, RP11-583F24.4, TCP11X2,
MTND3P5, XXBAC-BPG13B8.11, AC010967.1, OR5M12P, RP11-476J6.1, OR5M10, RP11-444K7.8, TUBBP11, WBP1LP7, RP4-800O15.3, RP4-552O12.1, GS1-383H3.6, RP11-654F3.1, AC009947.5, RAB11AP2, RAB9BP1, DDX43P2, OR51P1P, RP11-407N17.2, RP11-453D21.1, AC006548.26, ATP5MC1P8, CDY2A, OR10H1, MTND4P18,
IGKV3D-34, RP11-23J9.3, CLUHP11, OR11Q1P, OR7C2, RP5-998G20.1, ACTR3BP6, NIPA2P5, RP11-693I21.1, OR2W4P, RP11-688D15.2, RP11-217F16.1, U66059.29, RP11-728L1.1, RP11-684B20.1, CTD-2564P9.3, WARS2P1, LL0XNC01-177E8.2, RP11-1082I11.2, OR4T1P, OR5H14, TSPY3, OR10H3, CYP4F10P, CTA-369K23.1,
CDRT15P2, OR7E10P, RP11-294C11.7, OR5M4P, RP11-88I21.1, AC136352.1, FAM166AP7, CTC-280C13.1, RP11-812E19.5, OR56A1, RP11-303G3.10, RP11-556G22.1, DMAC1P1, AC110754.3, OR4A45P, RP1-53C18.3, HMGB1P32, RP11-72I18.1, RP11-414H17.2, RP11-483E23.9, OR7E24, OR11H5P, NRBF2P1, AC087499.7, RP11-294C11.8,
NANOGP10, OR4F5, VN1R32P, PRSS59P, RP11-567B20.2, XXBAC-B33L19.10, RP11-529O20.2, AC024082.3, MLECP1, RP11-359P18.5, UBL5P3, RP11-281B1.2, CPXCR1, RP11-156J23.1, TEDDM2P, RP11-758H6.1, RP11-344N17.11, OR52A4P, RP11-80F22.16, RP11-512G4.1, RP1-90J4.2, RP11-573C10.1, OR6M2P, RP11-438F14.10, SLX9P3,
OR7G1, RP11-434D2.8, OR51T1, OR8B6P, RP11-265D19.7, RP11-380D15.2, KATNBL1P1, AZGP1P2, ABCD1P4, RPL34P3, RP1-298M8.1, RPS2P25, RARRES2P10, OR6C70, OR5K4, CYP46A4P, OR51V1, LL22NC03-30E12.11, RP11-140I16.2, RP11-56P9.8, CTD-2057J6.2, AC005609.2, RP11-339A11.3, MTND4LP31, MTND2P15
